eukaryotic initiation factor eIF2 binding
Candida albicans SC5314, Gene Ontology annotations

Binding to eukaryotic initiation factor eIF2, a protein complex involved in the initiation of ribosome-mediated translation.

Identifier: GO:0071074
Parent terms: is a translation initiation factor binding
Aspect: molecular function
Evidence codes: IBA biological aspect of ancestor

Genes annotated directly (1):
- TIF5 (translation initiation factor eIF5): enables, IBA
